Disease: cataract 6 multiple types
Species: Xenopus laevis
Database: Alliance of Genome Resources disease annotations
Description: A cataract that has material basis in heterozygous mutation in the EPHA2 gene on chromosome 1p36.
Identifier: DOID:0110229
Synonyms: age-cortical cataract 2; age-related cortical cataract 2; age-related cortical cataract 6; ARCC2; CTPP1; CTRCT6
Parent terms: is a autosomal dominant disease; is a cataract
Evidence codes: IEA electronic annotation

Associated genes (2):
- epha2.S (EPH receptor A2 S homeolog): implicated via orthology, IEA based on EPHA2 (Hsa)
- epha2.L (EPH receptor A2 L homeolog): implicated via orthology, IEA based on EPHA2 (Hsa)
